MP_ABNORMAL_BODY_FAT_MASS
Mus musculus, MSigDB 2026.2.Mm, Mammalian Phenotype Ontology

aberrant physical bulk or volume of fat in the whole body

Exact source: MP:0012320

Members (91):
Arv1, Wnt2, Creb3, Alkbh7, Qrfp, Enho, Sh3pxd2b, G0s2, Calm1, Tbl1xr1, Nlrp3, Ppargc1a, Itih5, Plac8, Scube3, Magel2, Trp53inp1, Rps9, Fbn1, Gpr61, Lypd3, C1qtnf1, Wars2, Tchp, Dnmt3a,
Pnliprp1, Lncpint, Herc2, Tlr2, Hmgcs2, Abhd6, Notum, Trp73, Uggt2, Zbtb22, Foxa3, Ogt, Slc16a13, Klb, Ppa1, C1ql4, Kmt2d, Pomc, Traf2, Lpar1, Usp20, Epm2a, Cldn12, Myoz1, Prdx3,
C1qtnf2, Tmem18, Mtarc2, Ins2, Prkag2, Smad2, Gpr101, Pparg, Otp, Mpzl3, Cnot3, Cplane1, Lpin1, Stim1, Lcorl, Mir92b, Lepr, Dgki, Nr2c2, Gcgr, Sln, Letmd1, Bbs9, Dennd5b, Dmd,
Tmem68, Apol6, Hsd17b3, Otud3, Selenov, Chd7, Mtmr14, Trappc9, Eepd1, Htr2c, Sod1, Ces2a, Pgap4, Tg, Ppp1r3g, Lep
